Skin/Hair/Eye Pigmentation, Variation In, 5
Homo sapiens, Rat Genome Database disease ontology annotations

Identifier: DOID:9006017
Synonyms: SHEP5; Skin-Hair-Eye Pigmentation 5, Black-Nonblack Hair; Skin-Hair-Eye Pigmentation 5, Dark-Fair Skin; Skin-Hair-Eye Pigmentation 5, Dark-Light Eyes
Parent terms: is a pigmentation disease; is a Skin Abnormalities
Evidence codes: IAGP association of genotype and phenotype

Genes annotated directly (1):
- SLC45A2 (solute carrier family 45 member 2): IAGP from OMIM; IAGP from ClinVar PMID:14961451; IAGP from ClinVar PMID:18463683; 4 more
